Disease: anterior segment dysgenesis 7
Species: Caenorhabditis elegans
Database: Alliance of Genome Resources disease annotations
Description: An anterior segment dysgenesis that has material basis in homozygous or compound heterozygous mutation in the PXDN gene on chromosome 2p25.
Identifier: DOID:0080612
Synonyms: ASGD7; COPOA; sclerocornea with other ocular anomalies
Parent terms: is a autosomal recessive disease; is a anterior segment dysgenesis
Evidence codes: IEA electronic annotation

Associated genes (2):
- pxn-1 (Peroxidasin homolog pxn-1): implicated via orthology, IEA based on PXDN (Hsa)
- pxn-2 (Peroxidasin homolog pxn-2): implicated via orthology, IEA based on PXDN (Hsa)
